# Lung HOP-62 BTO:0004080 HOP62 NCI60

Organism: Homo sapiens
Source: Enrichr library ProteomicsDB 2020
Set type: proteins with high abundance in a cell line or tissue by mass spectrometry
Resource: https://www.proteomicsdb.org/

Genes (140):
SQSTM1, DYNC2I2, AHSG, CBFA2T2, TMSB10, TTC21B, EIF4H, BCOR, NTAQ1, METTL2A, ANXA5, TGFB2, GATAD1, PHF12, EPC1, IFT20, SDCBP, E2F3, CSPP1, CRIPT, FHL2, STK25, ZFAND3, USP40, TAB2,
KNSTRN, SPA17, KCTD9, VASP, TPCN1, PRTFDC1, INA, RBBP7, DSTN, RPL18, NQO1, ZBTB2, ARF4, JUN, TUBGCP5, EDIL3, TIMP3, TXNRD1, GTF2H5, TNRC6C, CLEC3B, RAPH1, PSMC5, ADAT1, ERCC2,
PTGR1, LIN54, BICD1, ITPKC, NSMAF, EIF4A1, TNRC18, EIF5, ACTN4, MPRIP, CDC42EP1, MSRB3, BARD1, POLR2I, CFL1, SNX14, TNS3, CEP76, ANAPC16, PPP1R37, PGAM1, MANSC1, PHF21A, SHMT1, FAAP100,
LRRC42, TNC, REST, EIF5A2, CDC25B, MPDZ, SPIRE1, MPLKIP, ARHGAP39, SRXN1, PDLIM5, TUBB6, CIRSR, CLIC4, PTMA, LPIN2, TBX3, PLXNA2, PLAU, EPN2, TSR2, AHDC1, CASZ1, BAIAP2, ALAS1,
WDR20, TRIM44, TFPI, TRMT61A, PGD, UCHL1, GTSE1, MYL6B, SYAP1, FCER1G, RGL2, PSMD2, G6PD, SREBF2, HEBP1, FBLIM1, NDEL1, USP14, MED29, LYST, ADAMTS1, CLSPN, ITGB8, LMTK2, PARK7,
HOMER3, GTF2IRD1, SYNPO, POLI, EVI5, ABI2, CAPN2, STARD13, SIX5, CDC25C, SMAD3, IQGAP3, UBXN2A, FAM50A, KDM6A
